Relations of Homo sapiens ZNF287 in curated interaction databases, through Pathway Commons

ZNF287 interacts with DVL2 (BioGRID) [PMID 34299191]; FAHD2A (BioGRID) [PMID 33961781]; FMR1 (IntAct) [PMID 31413325]; IPO8 (BioGRID) [PMID 33961781]; MEPCE (BioGRID) [PMID 29845934]; MPP1 (BioGRID) [PMID 33961781]; SCAF4 (BioGRID) [PMID 33961781]; SCAND1 (BioGRID) [PMID 33961781]; SSX2 (BioGRID) [PMID 33961781]; SSX2B (BioGRID) [PMID 33961781]; TMEM62 (IntAct/HPRD) [PMID 16169070]; TRIM24 (BioGRID) [PMID 33961781]; TRIM28 (BioGRID) [PMID 33961781]; ZNF24 (BioGRID) [PMID 33961781]; ZNF445 (BioGRID) [PMID 33961781].